# S-formylglutathione hydrolase activity

Organism: Canis lupus familiaris
Source: Gene Ontology annotations
Aspect: molecular function
Evidence codes: IBA biological aspect of ancestor; IEA electronic annotation

Catalysis of the reaction: S-formylglutathione + H2O = formate + glutathione + H+.

Genes annotated directly (1):
- ESD (esterase D): enables, IEA; IBA

Identifier: GO:0018738
Parent terms: is a thiolester hydrolase activity
